# inositol-1,4,5-trisphosphate 3-kinase activity

Organism: Rattus norvegicus
Source: Gene Ontology annotations
Aspect: molecular function
Evidence codes: EXP inferred from experiment; IBA biological aspect of ancestor; IDA direct assay; IEA electronic annotation; IMP mutant phenotype; ISO sequence orthology; ISS sequence or structural similarity

Catalysis of the reaction: 1D-myo-inositol 1,4,5-trisphosphate + ATP = 1D-myo-inositol 1,3,4,5-tetrakisphosphate + ADP + H+.

Genes annotated directly (4):
- Ipmk (inositol polyphosphate multikinase): enables, IBA; ISO
- Itpka (inositol-trisphosphate 3-kinase A): enables, IDA PMID:2176078; IMP PMID:2176078; EXP PMID:7646431; IEA; 1 more
- Itpkb (inositol-trisphosphate 3-kinase B): enables, IEA; ISS; ISO
- Itpkc (inositol-trisphosphate 3-kinase C): enables, EXP PMID:12649294; IEA; ISS; ISO

Identifier: GO:0008440
Parent terms: is a inositol trisphosphate kinase activity
